BIM-BCL-2 complex
Mus musculus, Gene Ontology annotations

A heterodimeric protein complex consisting of BIM and BCL-2, members of the Bcl-2 family of anti- and proapoptotic regulators.

Identifier: GO:0097141
Parent terms: is a Bcl-2 family protein complex
Aspect: cellular component
Evidence codes: IBA biological aspect of ancestor; ISO sequence orthology

Genes annotated directly (1):
- Bcl2l11 (BCL2 like 11): part of, IBA; ISO
